Organism: Danio rerio
Source: Alliance of Genome Resources disease annotations
Evidence codes: IEA electronic annotation

Associated genes (1):
- atp11a (ATPase phospholipid transporting 11A): implicated via orthology, IEA based on ATP11A (Hsa)

Disease: hypomyelinating leukodystrophy 24
A hypomyelinating leukodystrophy characterized by global developmental delay and neurologic deterioration that has material basis in heterozygous mutation in the ATP11A gene on chromosome 13q34.
Identifier: DOID:0070406
Synonyms: HLD24
Parent terms: is a autosomal dominant disease; is a hypomyelinating leukodystrophy
